Organism: Homo sapiens
Source: miEAA, GO Annotations indirect mature

microRNAs (100):
- hsa-let-7a-5p
- hsa-let-7b-5p
- hsa-let-7c-5p
- hsa-let-7d-5p
- hsa-let-7e-5p
- hsa-let-7f-5p
- hsa-let-7g-5p
- hsa-let-7i-5p
- hsa-miR-101-3p
- hsa-miR-10a-5p
- hsa-miR-10b-5p
- hsa-miR-122-5p
- hsa-miR-1273h-5p
- hsa-miR-1285-3p
- hsa-miR-149-3p
- hsa-miR-1537-3p
- hsa-miR-155-5p
- hsa-miR-16-5p
- hsa-miR-1827
- hsa-miR-196a-3p
- hsa-miR-200c-5p
- hsa-miR-203b-3p
- hsa-miR-218-5p
- hsa-miR-24-3p
- hsa-miR-30b-3p
- hsa-miR-30c-1-3p
- hsa-miR-30c-2-3p
- hsa-miR-3122
- hsa-miR-3187-5p
- hsa-miR-3190-5p
- hsa-miR-339-5p
- hsa-miR-3614-5p
- hsa-miR-3667-5p
- hsa-miR-3689a-3p
- hsa-miR-3689b-3p
- hsa-miR-3689c
- hsa-miR-374b-5p
- hsa-miR-383-5p
- hsa-miR-3913-5p
- hsa-miR-3926
- hsa-miR-3927-3p
- hsa-miR-3929
- hsa-miR-423-3p
- hsa-miR-4421
- hsa-miR-4451
- hsa-miR-4458
- hsa-miR-4478
- hsa-miR-4500
- hsa-miR-450a-1-3p
- hsa-miR-451b
- hsa-miR-4649-3p
- hsa-miR-4655-5p
- hsa-miR-4696
- hsa-miR-4725-5p
- hsa-miR-4728-5p
- hsa-miR-4736
- hsa-miR-4793-3p
- hsa-miR-484
- hsa-miR-485-5p
- hsa-miR-508-5p
- hsa-miR-5189-5p
- hsa-miR-548c-3p
- hsa-miR-548s
- hsa-miR-550a-3p
- hsa-miR-5694
- hsa-miR-5699-3p
- hsa-miR-582-5p
- hsa-miR-612
- hsa-miR-6500-3p
- hsa-miR-6501-3p
- hsa-miR-6512-3p
- hsa-miR-6513-5p
- hsa-miR-655-5p
- hsa-miR-661
- hsa-miR-665
- hsa-miR-6720-5p
- hsa-miR-6771-3p
- hsa-miR-6777-5p
- hsa-miR-6779-5p
- hsa-miR-6780a-5p
- hsa-miR-6785-5p
- hsa-miR-6788-5p
- hsa-miR-6799-5p
- hsa-miR-6808-5p
- hsa-miR-6825-5p
- hsa-miR-6831-5p
- hsa-miR-6849-3p
- hsa-miR-6860
- hsa-miR-6883-5p
- hsa-miR-6884-5p
- hsa-miR-6889-5p
- hsa-miR-6893-5p
- hsa-miR-7106-5p
- hsa-miR-7160-5p
- hsa-miR-766-3p
- hsa-miR-7703
- hsa-miR-887-5p
- hsa-miR-939-3p
- hsa-miR-940
- hsa-miR-98-5p

microRNA set: cobalt ion transmembrane transporter activity (GO:0015087)
